Organism: Rattus norvegicus
Source: Rat Genome Database disease ontology annotations
Evidence codes: ISO sequence orthology

Genes annotated directly (1):
- Gdf3 (growth differentiation factor 3): ISO from OMIM; ISO from ClinVar PMID:25741868

Disease: Klippel-Feil syndrome 3
A Klippel-Feil syndrome that has material basis in heterozygous mutation in the GDF3 gene on chromosome 12p13.
Identifier: DOID:0080591
Synonyms: KFS3; Klippel-Feil syndrome 3, autosomal dominant
Parent terms: is a autosomal dominant disease; is a Klippel-Feil syndrome
